Disease: bone remodeling disease
Species: Rattus norvegicus
Database: Alliance of Genome Resources disease annotations
Description: A bone disease that results in formation or resorption abnormalities located in bone.
Identifier: DOID:0080005
Parent terms: is a bone disease
Child terms with annotated genes: kyphomelic dysplasia (1); bone resorption disease (102); osteomalacia (4); rickets (19); hyperostosis (38); osteosclerosis (37); Bent Bone Dysplasia Syndrome (2)
Evidence codes: IEA electronic annotation

Associated genes (1):
- Idh2 (isocitrate dehydrogenase (NADP(+)) 2): implicated via orthology, IEA based on Idh2 (Mmu)

Further genes annotated to more specific terms (178):
Ace, Ace2, Acp5, Ager, Agtr1a, Agtr2, Akp3, Alpi, Alpl, Alpp, Amer1, Ankh, Anxa11, Ar, Atp6v0a1, Atp6v0a4, Atp6v1h, Axin1, Banf1, Bax, Bcl2, Bglap, Bmp15, Bmp2, Ca2,
Calcr, Ccdc154, Ccn2, Cftr, Ciita, Clcn3, Clcn4, Clcn5, Clcn7, Col1a1, Col1a2, Copb2, Csf1, Csf1r, Ctsk, Cxcl3, Cxcr4, Cyp17a1, Cyp19a1, Cyp27b1, Cyp2r1, Cyp3a2, Cyp3a62, Cyp3a9, Dmp1,
Dspp, Egf, Eln, Esr1, Esr2, Ext1, Ext2, Extl1, Extl3, Fam111a, Fam111al1, Fam20c, Fgf2, Fgf23, Fgfr2, Foxl1, Gc, Gh1, Ghr, Gja1, Golm1, Gsr, Gstp1, Hif1a, Hnrnpa1,
Hnrnpa1-ps20, Hnrnpa2b1, Hnrnpa3, Hnrnpab, Id4, Ifngr1, Ifnl1, Igf1, Igf1r, Igf2, Igfbp3, Ikbkg, Il10, Il1a, Il1b, Il1rn, Il6, Inpp5d, Irak3, Irs1, Irs2, Itgav, Lama5, Lemd3, Lep,
Lepr, Lmna, LOC100911361, LOC120096281, Lrp4, Lrp5, Lrp6, Lrrk1, Ly6al, Ly6al1, Ly6cl1, Ly6i, Mafb, Map2k1, Mapk14, Mas1, Mill1, Mir152, Mitf, Mmp14, Mmp2, Mmp9, Msi1, Msi2, Mtnr1a,
Myc, Nfatc1, Nherf1, Nherf2, Nherf4, Notch2, Nrip1, Optn, Oscar, Ostm1, Pcna, Pdlim4, Pdzk1, Pfn1, Phex, Plekhm1, Pls3, Polr3b, Pparg, Psmc5, Ptger4, Pth, Pth1r, Ptk2b, Ptpn11,
Runx2, Sh3bp2, Sirt1, Slc10a7, Slc29a1, Slc34a1, Slc34a3, Slc39a14, Slc4a2, Slc6a14, Snx10, Sod2, Sost, Sqstm1, Tbce, Tcirg1, Tgfb1, Tgfb2, Tmem53, Tnf, Tnfrsf11a, Tnfrsf11b, Tnfrsf1b, Tnfsf11, Vcp,
Vdr, Vtn, Zfp687
